TOM1 (Homo sapiens): relations recorded in curated interaction databases

TOM1 interacts with ADAT3 (BioGRID) [PMID 33961781]; AHCY (IntAct) [PMID 28877994]; APP (BioGRID) [PMID 21832049]; AR (BioGRID) [PMID 32814769]; ATF2 (BIND) [PMID 15546613]; AURKA (BioGRID) [PMID 32989298, 33961781]; BAG5 (IntAct) [PMID 32296183]; BAP1 (BioGRID) [PMID 35446349]; CALCOCO2 (BioGRID) [PMID 31371777]; CALM1 (BioGRID) [PMID 35271311]; CALM2 (BioGRID) [PMID 35271311]; CALM3 (BioGRID) [PMID 35271311]; CAMK2A (IntAct) [PMID 32814053]; CASP1 (IntAct) [PMID 32814053]; CFTR (IntAct) [PMID 36012204]; CHAC2 (BioGRID) [PMID 33961781]; CHEK1 (BioGRID) [PMID 33961781]; CLTC (BioGRID/HPRD) [PMID 14563850, 15657082, 16412388, 34761192]; CLTCL1 (BioGRID) [PMID 33961781]; CRMP1 (BioGRID) [PMID 33961781]; CTTN (IntAct) [PMID 28877994]; CUEDC1 (BioGRID) [PMID 30145202, 33961781]; CYB561A3 (BioGRID) [PMID 23146885]; DAPK1 (IntAct/BioGRID) [PMID 32707033]; DAZAP2 (IntAct/BioGRID) [PMID 32296183].
TOM1 interacts with DDI2 (BioGRID) [PMID 26344197]; DENND4A (BIND) [PMID 14980218]; DNPEP (BioGRID) [PMID 33961781]; DOHH (BioGRID) [PMID 26344197]; DZIP3 (BioGRID) [PMID 32460013]; E2F1 (BIND) [PMID 11799066, 11799067]; E2F4 (BIND) [PMID 11799066, 11799067, 15525513, 15782160]; EEA1 (IntAct/HPRD) [PMID 14613930]; EGLN3 (BioGRID) [PMID 26972000]; ESR1 (BIND/IntAct/BioGRID) [PMID 16009131, 31527615, 34591612]; ESR2 (BioGRID) [PMID 29509190]; EXOSC4 (BioGRID) [PMID 22863883]; FCGR2B (BioGRID) [PMID 30185465]; FOXA1 (BIND) [PMID 16009131]; GARS1 (BioGRID) [PMID 22863883]; GFAP (IntAct) [PMID 32814053]; GIPC1 (IntAct/BioGRID) [PMID 29467281]; H1-4 (BioGRID) [PMID 22863883]; H3-4 (BIND) [PMID 15680324]; HEATR6 (BIND) [PMID 16009131]; HGS (IntAct) [PMID 15611048]; HNF4A (BIND) [PMID 14988562]; HNRNPL (BioGRID) [PMID 28611215]; HSPA1A (BioGRID) [PMID 32687490]; HSPA1B (BioGRID) [PMID 32687490].
TOM1 interacts with HSPA7 (BioGRID) [PMID 32687490]; HSPA8 (BioGRID) [PMID 32687490]; IFITM1 (BioGRID) [PMID 34709727]; IFITM3 (BioGRID) [PMID 34709727]; IL1R1 (BioGRID) [PMID 17113392]; ILVBL (IntAct/BioGRID) [PMID 21988832]; ISG15 (BioGRID) [PMID 34599178]; ITGB1 (IntAct) [PMID 32814053]; JUN (BIND) [PMID 15546613]; KCNJ2 (IntAct) [PMID 32541000]; KCTD10 (BioGRID) [PMID 33961781]; LAMC3 (HPRD) [PMID 14613930]; LITAF (IntAct/BioGRID) [PMID 25963657, 32296183]; LMBR1L (BioGRID) [PMID 31073040]; LRRC20 (IntAct/BioGRID) [PMID 32296183]; MAB21L2 (IntAct/BioGRID) [PMID 30833792]; MAP3K1 (BioGRID) [PMID 25260751, 33961781]; ME1 (BioGRID) [PMID 22863883]; MYO19 (IntAct/BioGRID) [PMID 26496610]; MYO6 (IntAct/DIP/BioGRID) [PMID 23023224, 29467281, 31371777, 35271311]; NAA11 (IntAct/BioGRID) [PMID 32296183]; NAPA (IntAct) [PMID 28877994]; NAPG (IntAct) [PMID 28877994]; NEDD4 (BioGRID) [PMID 19953087]; NSUN2 (BioGRID) [PMID 35831314].
TOM1 interacts with NTRK1 (BioGRID) [PMID 25921289]; OGT (BioGRID) [PMID 32994395]; OPRD1 (BioGRID) [PMID 28388416]; OPTN (BioGRID) [PMID 31371777]; PAWR (BioGRID) [PMID 35831314]; PDE2A (BioGRID) [PMID 33087821]; PHGDH (IntAct) [PMID 28877994]; PIK3R1 (IntAct) [PMID 32814053]; PILRA (IntAct/BioGRID) [PMID 32296183]; PLEKHA7 (IntAct) [PMID 28877994]; POLR2A (BIND) [PMID 15899964, 16009131]; PRKACA (IntAct) [PMID 32814053]; PRKN (BioGRID) [PMID 23503661, 35509820]; PRNP (IntAct/BioGRID) [PMID 29791485, 36543142]; PTBP2 (IntAct/BioGRID) [PMID 21988832]; PTOV1 (BioGRID) [PMID 33961781]; PTPN23 (BioGRID) [PMID 34761192]; RAB11FIP1 (BioGRID) [PMID 35831314]; RAB7A (BioGRID) [PMID 34432599]; RAC1 (IntAct/BioGRID) [PMID 21291504, 32814053]; RBL2 (BIND) [PMID 15525513]; RELA (BIND) [PMID 14527995]; RNF149 (BioGRID) [PMID 33961781]; RPN1 (IntAct) [PMID 28877994]; RPRD1B (IntAct) [PMID 28877994].
TOM1 interacts with RPS20 (BioGRID) [PMID 35831314]; RPS27 (IntAct/BioGRID) [PMID 21988832]; RPS27A (BIND/IntAct/DIP/BioGRID) [PMID 16199040, 20150893, 26320582]; RPSA (IntAct) [PMID 28877994]; RRBP1 (IntAct) [PMID 28877994]; RSPRY1 (IntAct) [PMID 28877994]; SAFB (IntAct) [PMID 28877994]; SDC2 (IntAct) [PMID 32814053]; SDC4 (IntAct) [PMID 28877994]; SEC13 (IntAct) [PMID 28877994]; SEC23A (IntAct) [PMID 28877994]; SEC23B (IntAct) [PMID 28877994]; SEC24C (IntAct) [PMID 28877994]; SEH1L (IntAct) [PMID 28877994]; SEMA7A (IntAct) [PMID 28877994]; SEPHS1 (IntAct) [PMID 28877994]; SEPTIN2 (IntAct) [PMID 28877994]; SEPTIN7 (IntAct) [PMID 28877994]; SERPINH1 (IntAct) [PMID 28877994]; SET (IntAct) [PMID 28877994]; SETD1A (IntAct) [PMID 28877994]; SF1 (IntAct) [PMID 28877994]; SFPQ (IntAct) [PMID 28877994]; SGF29 (IntAct) [PMID 28877994]; SGTA (IntAct) [PMID 28877994].
TOM1 interacts with SH3GL1 (IntAct) [PMID 28877994]; SH3KBP1 (IntAct) [PMID 28877994]; SHKBP1 (IntAct) [PMID 28877994]; SIPA1L3 (IntAct) [PMID 28877994]; SLBP (IntAct) [PMID 28877994]; SMN1 (IntAct) [PMID 28877994]; SMN2 (IntAct) [PMID 28877994]; SMTN (IntAct) [PMID 28877994]; SMURF1 (BioGRID) [PMID 20804422]; SNRNP70 (IntAct) [PMID 28877994]; SNW1 (IntAct) [PMID 28877994]; SNX5 (BioGRID) [PMID 33961781]; SNX9 (IntAct) [PMID 28877994]; SORBS1 (IntAct) [PMID 28877994]; SORBS2 (IntAct) [PMID 28877994]; SOX2 (BioGRID) [PMID 34732716]; SP1 (BIND) [PMID 14980218]; SPINT1 (IntAct) [PMID 28877994]; SPTAN1 (IntAct) [PMID 28877994]; SPTBN1 (IntAct) [PMID 28877994]; SQSTM1 (IntAct) [PMID 28877994]; SRC (IntAct) [PMID 28877994]; SRRM2 (IntAct) [PMID 28877994]; SRRT (IntAct) [PMID 28877994]; SSB (BioGRID) [PMID 35831314].
TOM1 interacts with SSBP2 (IntAct/BioGRID) [PMID 21988832]; SSR1 (IntAct) [PMID 28877994]; STOML2 (IntAct) [PMID 28877994]; STON2 (IntAct) [PMID 28877994]; TAF1 (BIND) [PMID 15899964]; TAX1BP1 (BioGRID) [PMID 31371777]; TBCD (BioGRID) [PMID 22863883]; TFG (BioGRID) [PMID 35831314]; TNIP2 (BioGRID) [PMID 27609421]; TOLLIP (IntAct/DIP/BioGRID/HPRD) [PMID 14563850, 15047686, 16412388, 25416956, 26320582, 31515488 and 5 more]; TOM1L1 (IntAct) [PMID 19798056]; TOM1L2 (DIP) [PMID 23023224]; TP53 (BIND) [PMID 14980218]; TRIM67 (BioGRID) [PMID 36215168]; TSG101 (BioGRID) [PMID 18367816]; UBA1 (IntAct) [PMID 25260751]; UBA52 (BIND/IntAct/DIP/BioGRID) [PMID 16199040, 20150893, 26320582]; UBB (BIND/IntAct/DIP/BioGRID) [PMID 16199040, 20150893, 26320582]; UBC (BIND/IntAct/DIP/BioGRID) [PMID 15047686, 16196087, 16199040, 17550899, 20150893, 23314748 and 4 more]; UBE2D1 (BioGRID) [PMID 19578373]; UBE2N (IntAct) [PMID 25260751]; UBE2V1 (IntAct) [PMID 25260751]; USP14 (BioGRID) [PMID 30425250]; VAMP5 (IntAct/BioGRID) [PMID 30833792]; VCP (BioGRID) [PMID 23383273].
TOM1 interacts with VPS37C (BioGRID) [PMID 33961781]; WDR12 (BioGRID) [PMID 22863883]; WWP2 (BioGRID) [PMID 35331737]; XPO1 (BioGRID) [PMID 26673895]; YAP1 (BioGRID) [PMID 22863883]; ZER1 (BioGRID) [PMID 33961781]; ZFYVE16 (BIND/IntAct/BioGRID) [PMID 14613930, 33961781, 34761192]; ZNF512B (BIND/IntAct/BioGRID) [PMID 15231748]; ZRANB1 (BioGRID) [PMID 35944360].